Disease: neurodevelopmental disorder with microcephaly, seizures, and cortical atrophy
Species: Xenopus tropicalis
Database: Alliance of Genome Resources disease annotations
Description: An autosomal recessive intellectual developmental disorder characterized by severe global developmental delay with poor motor and intellectual function apparent soon after birth; postnatal progressive microcephaly; and early-onset, frequent, and often intractable seizures that has material basis in homozygous or compound heterozygous mutation in the VARS1 gene on chromosome 6p21.
Identifier: DOID:0070755
Synonyms: NDMSCA; VARS1-related condition
Parent terms: is a autosomal recessive intellectual developmental disorder
Evidence codes: IEA electronic annotation

Associated genes (1):
- vars1 (valyl-tRNA synthetase 1): implicated via orthology, IEA based on VARS1 (Hsa)
